Gene set: Capillary Malformation (Disorder)
Species: Homo sapiens
Database: Harmonizome dataset DisGeNET Gene-Disease Associations
Link: https://www.disgenet.org/browser/0/1/0/C0340803
Set type: disease
Association: gene-disease associations curated from genetic association studies
Measurement: genetic association by data aggregation from genome-wide association and other genetic association studies

Genes (40):
- IL12RB1 (interleukin 12 receptor subunit beta 1)
- IL22 (interleukin 22)
- IL10 (interleukin 10)
- STAT1 (signal transducer and activator of transcription 1)
- EEF1A2 (eukaryotic translation elongation factor 1 alpha 2)
- CCR6 (C-C motif chemokine receptor 6)
- CIAO3 (cytosolic iron-sulfur assembly component 3)
- GNAQ (G protein subunit alpha q)
- BRD4 (bromodomain containing 4)
- MTOR (mechanistic target of rapamycin kinase)
- TRAF3IP2 (TRAF3 interacting protein 2)
- KLRB1 (killer cell lectin like receptor B1)
- ICAM1 (intercellular adhesion molecule 1)
- MCF2L (MCF.2 cell line derived transforming sequence like)
- EGF (epidermal growth factor)
- PIK3CA (phosphatidylinositol-4,5-bisphosphate 3-kinase catalytic subunit alpha)
- IL17A (interleukin 17A)
- CXCR3 (C-X-C motif chemokine receptor 3)
- TEK (TEK receptor tyrosine kinase)
- MTA2 (metastasis associated 1 family member 2)
- ANGPT1 (angiopoietin 1)
- TAC1 (tachykinin precursor 1)
- CMC1 (C-X9-C motif containing 1)
- GNA11 (G protein subunit alpha 11)
- STAT3 (signal transducer and activator of transcription 3)
- NUDT11 (nudix hydrolase 11)
- NAA10 (N-alpha-acetyltransferase 10, NatA catalytic subunit)
- LRP2 (LDL receptor related protein 2)
- RASA1 (RAS p21 protein activator 1)
- VWF (von Willebrand factor)
- MYH9 (myosin heavy chain 9)
- TLR2 (toll like receptor 2)
- IL17F (interleukin 17F)
- AIRE (autoimmune regulator)
- AKT3 (AKT serine/threonine kinase 3)
- ZUP1 (zinc finger containing ubiquitin peptidase 1)
- MAG (myelin associated glycoprotein)
- IL17RC (interleukin 17 receptor C)
- MAPK8 (mitogen-activated protein kinase 8)
- IL17RA (interleukin 17 receptor A)
